Gene set: GOBP_RENAL_PHOSPHATE_EXCRETION
Species: Mus musculus
Database: MSigDB 2026.2.Mm, GO biological process
Description: renal phosphate excretion
Exact source: GO:0044722

Members (5):
- Gnas (GNAS complex locus)
- Nherf1 (NHERF family PDZ scaffold protein 1)
- Pth1r (parathyroid hormone 1 receptor)
- Pth (parathyroid hormone)
- Stc1 (stanniocalcin 1)
